# dicarboxylic acid transmembrane transporter activity (GO:0005310)

Organism: Caenorhabditis elegans
Source: WormEnrichr library GO Molecular Function 2018
Set type: genes annotated to a Gene Ontology molecular function

Genes (14):
eat-4 glt-1 K02F3.2 slc-25A21 sulp-1 sulp-2 sulp-3 sulp-4 sulp-5 sulp-6 sulp-7 sulp-8 vglu-2 vglu-3
